microRNA set: Cdk4
Species: Mus musculus
Database: miEAA, miRTarBase mature

microRNAs (1):
mmu-miR-491-5p
